ZEB1 (zinc finger E-box binding homeobox 1)
Homo sapiens, RegNetwork

Targets (1189):
IFI27L1, TRAF3IP2, AFTPH, CARINH, C19orf33, DLGAP3, LTBP1, LARP1B, GSDMA, LOC283335, OR2W3, P2RY11, PLEC, SCN2A, GABRP, MAD1L1, MRPL2, SLC6A10P, MT3, CCNJL, SP6, OCLN, IL4I1, TRIM47, SNORD90,
CLEC11A, MRGPRG, C1orf116, SELENOO, SPMIP8, CXXC1, DLX6, CD79A, FAM89A, TNS4, NKG7, FIBCD1, IL16, LHFPL7, LRRC10, PUSL1, ZBTB18, RPL13AP17, KRT78, ZNF853, MIR425, GRM5, CHAD, CEP192, CYP24A1,
MIR4520-2, MIR1258, TMEM81, AMZ1, CDK10, ASPDH, LOC100128398, SPINT2, CAMTA2, PDHX, ALKBH6, ELOVL7, RUNX3, IGSF22, EDC4, COL4A2, INPP5K, USP2-AS1, C8G, SAMD14, ODR4, NIPAL3, DLEU1, HSPE1, IL17RB,
DMD, LGALS7, APBB1IP, USP43, TMEM178B, DALRD3, KSR2, MIR196B, NEXMIF, LIN28A, ALCAM, CCAR2, JPH3, CENPM, MIR3620, GNB3, TCF4, HOXD3, PKD2L1, FAM13C, PITRM1-AS1, MIR500B, SEMA5B, WDR44, IRX3,
TOX2, ZIC4, CORO1A, PSME2, SLX4IP, KRT31, TRIM71, ZFTRAF1, MRS2, MGAT2, ERG28, CCDC116, SYT16, FAM25G, EGFLAM-AS4, BAK1, SAMD5, CAPN9, ETFB, QTGAL, SCG2, MIR9-2, MYL2, HMGA1, SLC25A11,
MIR4285, MUC1, MACROD1, RNF123, MST1L, LINC00971, FAHD2B, RETSAT, KCNJ2-AS1, HEMGN, RPL28, SLC16A13, CHST8, TNFRSF13C, SULT2B1, KRT8, GPR55, CXADR, HLA-DQA1, YIPF6, CD2AP, SNORD35B, KRT18, FGF20, OR2F2,
CLEC17A, SNORD96A, DNER, LRRC73, WRN, GSK3A, TNFRSF17, PABPC5, C6orf132, TASP1, PROCA1, RABEP2, GGA3, MPZL3, GPR132, GFOD2, EVL, SCAI, CMKLR1, STUB1, MARS2, SACK1H, DAXX, KCNH5, CAPS,
DOC2B, FAM3C, ROCK1P1, RFFL, FBXO41, KRTAP4-12, PAK3, LOC100129175, YIPF2, PROM1, IL1A, DNASE1L2, TMEM38A, SVIL, SAMD12, OLIG3, POU3F1, RPRD2, CACNG4, HLA-DPB1, MYO18A, MAST1, AP1G2, GSC, TSPO,
EVC, TMEM87A, SLC35D4, HSF2BP, CHIC1, CNFN, PRKCD, PIP4K2C, GDPGP1, SPATA2L, LINC00892, CCDC22, CLLU1, RXRB, TLCD2, FBXL19-AS1, EDN1, SHROOM2, TP63, TP53INP1, RAB33B, MDK, ACP1, ITGB7, KRT10-AS1,
IFI6, IGSF9B, FSCN3, GRK1, SLC60A1, MIR3652, GIT1, AP1S2, SDK1, CELF2, TANC2, TRPM4, MAP2K7, RAB25, PLEKHS1, DLG4, POU2F3, CYB561, SQSTM1, TUBA4B, TAP1, MST1, SOX21, ZNF70, CEP126,
CEBPA, EIF2B4, PAX6, GNL1, PDXP, TRMT5, PDZD7, KCND2, ABHD15, FBXL14, GFER, CTSD, AMER3, PTPN4, RPRM, CYRIA, TRIM37, GNA15, SCNN1A, SLC39A9, RORC, NR2F2, RFESD, FXYD3, ZNF664,
SAMD3, ZCCHC7, WNT4, DMRT3, GTF2A2, GNAI2, MAIP1, CADM3, TSC22D2, BMP6, SNORA64, PARD6A, ARFIP2, FOXA1, REPIN1, LRRN2, HRAS, ALKBH4, DDC-AS1, CEACAM6, HOXB9, KDM2B, NKX2-3, KRT16, TSGA10,
ARHGAP20, HCFC1R1, CEACAM21, GPATCH2, MED29, CNTN5, MMRN2, CNOT9, HSF1, TRAF3IP3, SCX, SNORD95, PGAP6, GRWD1, MIR4673, L3MBTL2, CD70, STOML2, ACOT8, FREM2, CACNB2, DMXL1, DYNLT4, SAP30BP, THAP3,
FOXP1, SLC6A20, MIR488, GRHL3, SDCBP2-AS1, NIT1, DUS2, SNX8, SYNE4, TMEM62, KCNMB4, TMOD1, HSH2D, IHH, PET100, IFT25, ERI3, POU4F2, TTPAL, XKR8, SURF2, POU2F2, PNKD, SF3A1, NECTIN4,
RPN1, CEACAM16, SLC6A8, GMDS, USP27X, LRCH4, DNAJC4, MARCHF5, NBEA, ARHGAP32, FOXO4, GMDS-DT, MCOLN1, MIR4657, MIR141, TIMM29, LOC730183, USP1, TEX38, MAP7, KRT15, TINAGL1, LGI4, GNG3, DICER1-AS1,
HIVEP3, MIR502, PLXNB2, KLK7, RSPH1, TMEM240, ADAMTS8, KLLN, GTF2E1, ZBTB22, HPCAL1, DTNA, DAAM1, SLC20A1, SPMIP9, PPP6R1, LOC100287792, SMIM35, TSPOAP1, ZNF142, HOXA6, LEMD3, CLDN5, HSCB, BRWD1-AS1,
TOMM7, PVALEF, SRP68, ANXA8, LARP4, SPIN1, TCN2, EPB41L4A, ANKRD40, ANKS1A, SGPP2, KAT8, SERP1, ZNF536, SLC6A19, SSH3, BACH1, ZNF385B, SLC16A14, SH2D3A, ZBTB37, B4GAT1, TPR, OPTN, SLC25A22,
FOXN3-AS2, C2orf15, CDK5R2, CHKB-DT, ARFGEF3, IRX5, AUH, TMEM200A, WBP2NL, GPD1, SLC39A7, EMID1, FREM1, IL7R, SETD7, FAM151B, NELFE, PYCR3, ETV5, HLA-DMA, ZC3H10, ZBTB48, ZACN, C1QL4, IL1B,
GAN, MIR4640, TLCD1, PCP4L1, PLEKHG3, ZC3H12C, MAP3K5, PICK1, BARX1, MAN1A1, NIBAN3, DOK1, FCMR, KYAT1, UPK2, KDM5B, EHF, MIR5691, KIF26B, CENPBD2P, PNOC, HEPN1, KRTDAP, CD22, MAST3,
PLD5, KLHL23, WWC2-AS2, MOB2, PTK2B, STX18, MLLT6, LOC100288748, ZBTB32, ABTB1, DYSF, P4HTM, SLC25A3, REXO6P, KLF3, TOP3A, FHOD1, PRSS23, HIF3A, BCAP31, RIPK4, ZNF664-RFLNA, CD7, SLC39A5, SLMAP,
CHD6, SIAH3, PTPN6, NOC4L, LRBA, C6orf47, SIM2, S100A13, FCER2, WNT10A, GABRB2, WNT2B, GSE1, ARHGAP4, DNASE2, DCAF6, NAPSA, TMEM116, ITPKC, DRC4, SETD6, CDC42BPG, VAV2, MIR4758, KATNB1,
SBK3, TMEM59L, CAMSAP3, KICS2, ZFHX2, DOCK9, ST3GAL1, ARMC8, IL12RB1, NAA30, ELOVL6, PRPF6, NHERF4, GJB3, SNX17, ITGAL, CDYL2, F11R, RABGGTA, NSMF, SLC16A6, LNX2, RAI2, ALG12, USP3-AS1,
FN1, MYCNOS, IRF3, NPTX1, HLA-DRA, LGALS7B, AR, PCYOX1L, KRTAP4-8, ACSL4, TRIM42, CEP104, NCAPH2, ENTPD2, TMPRSS4, AFF3, MIR22HG, PROM2, SBSN, TMEM229B, ZMIZ1, ST7-AS1, MAL2, PIGM, MAP3K14-AS1,
NOP9, GAS2, CTNNA2, HDAC11, PREPL, HOOK2, JDP2, PMF1, KCNK12, ATG2A, FBXO24, HLA-DQB1, TMEM129, MAL, PRRG2, PKP3, NRP2, TIGD4, SH3YL1, ZBTB44, SERF2, ROCK1, JAG1, AAR2, NFKBIB,
FZD1, PRKAG1, SF3B6, HDAC9, TWNK, SAPCD2, WTAP, PPM1J, KLK9, BRPF3, IQCE, FUT9, PABIR1, MKLN1, XBP1, C12orf57, ANKHD1, CALML3, ADAMTS18, ALDH1A1, FFAR2, EPB41L1, CCDC92, PAQR9, IL27,
EPCAM, COL4A3, BCL6, CABP7, ZFAND2B, SPRR4, CCER1, ANO1, DEGS2, HOXC5, CCM2L, SDCBP2, AQP4-AS1, PPP1R13B, HEATR9, SDHD, PSMB9, CCDC51, EFCAB11, CTNNA1, TDRD1, UBXN7, KAT14, CXorf58, MIR214,
HS3ST2, NSD2, TUBGCP6, JADE2, MRTFB, HLA-DPA1, PLA2G1B, COL23A1, PDE4DIP, MIMT1, KRT19, CDS1, MFSD6, RCOR1, ALS2CL, BTG2-DT, SPN, HS6ST3, U2SURP, RTEL1, LOC283038, MS4A1, PRR35, IFI27, MIR4697,
VANGL2, USH1C, NGFR, FLJ16779, MIR3131, AP4M1, IRF6, CLDN6, TMEM150C, PLCG2, ACBD6, MUCL3, RAB13, CMAS, IGFLR1, INKA1, ACTA1, DDR1, RPRD1B, EGLN2, RHOBTB2, HVCN1, LRRC8B, FBXL9P, BRICD5,
TRIM27, IFT74, TPM1, KREMEN2, HMMR, NCALD, CCNDBP1, MIR660, WTAPP1, CDK3, LSM2, WRAP73, OTX2, ATXN8OS, INHA, DBX1, CASP14, SCRIB, PCP2, BAIAP2L1, LAMA3, PRDM16, MIR4486, IZUMO1R, CD8A,
HSPB7, LINC00261, PCDH19, SERPINI1, TET2, NFATC4, MIR3616, SP140, PRR15L, DPCD, UBL7, DYNC1H1, MCTP1, OR5I1, MLPH, HOXB-AS3, DMPK, CD44, PRR32, SLC25A51, ITGB4, ZBTB20, BRSK1, RDH13, ITGAX,
MTA2, ARF5, SLC33A2, FANCA, MIR2278, FA2H, EYA1, MIR4692, MTMR7, SLC12A6, KMT2A, RPL3L, CERS1, WSCD1, HIC1, FLOT2, C17orf100, CIAO3, CBX5, DBNDD1, CXCR4, RPUSD4, SULT2A1, RETREG3, WWP2,
PUS7, HSPA1A, FAM25C, KRT13, C1orf105, SPINT1, DUSP29, LRRC4B, GK5, NDUFS3, HLA-DRB1, SEC23B, C16orf54, STRN3, DACT3-AS1, TLR2, KCNJ11, TRAK2, LOC100126784, DMKN, MDH1B, CLDN7, ASTL, FBXW4P1, TLX1NB,
SIX4, MRPL49, GMCL1, LRRC3-DT, KCNK2, EGR3, GAS8-AS1, ZMIZ2, ZNF750, OR9A4, CFAP53, USP46, KRT33B, NPPC, NOTUM, POLE3, TRAF3, NRXN3, TUBGCP5, GPR162, C2CD4B, ABCG8, ICAM3, RNPEP, MIR375,
EPHX3, HSP90AA1, ASB1, SMARCA2, TAF3, GJB4, MYH14, PARD6B, KHDRBS2, LOC729683, ST6GALNAC2, PIK3R3, RNASE7, ZBTB20-AS1, GDF1, CSNK1A1, TRIM8, MORN1, ADAMTS4, COA8, NETO1, RUNX1T1, SLC2A5, FAM163B, LARS2-AS1,
C2orf81, ZFP36, HLA-DMB, SYK, CALML5, KLK10, ARHGEF17, MIR203B, CRLF1, MASTL, PLEKHG5, CSF2, AARS2, CREB5, STX3, TNFRSF6B, PIK3R5, MTIF3, SNX25, DLK2, CALHM6, BRMS1L, JAKMIP1-DT, PDE1C, POLR1D,
HSPE1-MOB4, CUL4B, LSM14B, HSPA1B, XG, KLC3, CD37, KDF1, ITGA10, BMPR1B, TTLL1, NDST4, AKT1S1, DFFB, SOX2, ZNF592, WNT2, VGLL4, CALM1, UNC5D, OR9K2, TM9SF2, GPR183, ADAMTSL2, SNORA10,
MIR362, DAND5, RRN3P3, CCDC85B, LYPD3, LINS1, IGFL3, MSC, VWA8-AS1, SMIM30, LRFN4, SLC6A18, RASSF7, VAV1, DEAF1, KCNJ12, HOXA9, RARA, RAPGEF5, EPHA6, YIPF1, NOC2L, SMG6, ATMIN, STC2,
LOC440040, DNMT3A, CNOT11, EXD3, AGER, MYO1D, CCNE1, IGF2, AMMECR1, OC90, PAWR, KIFC2, LOXHD1, PTEN, PEPD, FUT2BP, PRRT3, RELL2, HS3ST4, TES, GNAT1, TMEM141, HSPA14, ATL2, INHBB,
NCOA3, LAMC2, APOF, CAB39L, MAD2L2, ADGRA2, CLCNKB, CEACAM5, SRCAP, STK32C, IL1RAPL1, TRIM66, SLC6A11, FUCA1, LPIN3, TMEM8B, SDR42E1, THAP4, SCN9A, GP1BB, AGAP2, IL36G, RAD51B, LCN2, CYP2S1,
LAMTOR1, FGF23, KIT, HOXA11-AS, FAM24A, MIR3661, ADAM11, KLK6, SNORA80E, NPRL2, VTCN1, VSX2, SUSD2, HCAR2, PHF23, DSTN, TUBD1, ERBB3, P3H1, HCCAT5, PMPCA, DHCR7, ERCC1, BCAS4, ADRA2B,
PLAGL2, MIR2355, ZC3H12A, JPH1, C1orf159, IFIH1, ADGRB1, LTBP4, IRF2, PLA2G12A, LRRC17, STAB1, TTLL6, SPAG9, BEST1, TCAF1, CCDC186, CDH13, MIR500A, HOXC6, TIMM10B, NPSR1-AS1, HCST, PPT2, PSTPIP1,
NPY2R, MIR3124, GABARAP, HLCS, MRPL21, PRR3, MRRF, NRN1L, STX1A, YIF1A, PAK4, SPTLC2, NOSIP, SULT6B1, ETV7, PDHA2, PEX26, ETV4, BRMS1, ZNF205-AS1, ARRB2, CCK, HLA-DQA2, MIR501, MIR200C,
DENND1C, PCSK7, ZFP62, CALB2, DLEU2, LSR, ARAP2, SPOCK1, TUBA4A, CHLSN, CNPPD1, ASPNAT, MYBPC2, EEFSEC, CYB5A, GSX2, ANAPC11, NFIB, TMEM80, RACK1, EBI3, RASAL3, LLGL2, NHSL3, SGPP1,
GPR27, SLC15A2, KRTAP4-7, CCNK, PPT2-EGFL8, OR5M11, ACTC1, ZFHX4, RPE, GPR18, PRKAR1A, HSP90B1, CNTFR-AS1, MT4, MYH6, TACC3, LAMB3, KRT14, OTUD7B, CYB561A3, TRPT1, ANKRD30BL, KLK8, KLK11, RECQL4,
NUCLEOLIN, TMEM127, CFL1P1, PDE11A, GPRIN1, GJB5, ZNF384, MICAL3, TLL1, ATP5PB, MIR22, DARS1, UNC45A, STAT2, MIR761, AFAP1L2, ALPK2, MIR711, PPP1R35, ADK, LMTK1, CBX8, MRTFA, SPIB, RHOD,
PITPNA-AS1, PTCHD1, PDXDC1, HTR1A, CYP1B1, CNTROB, EDEM2, KLK5, PHYHD1, SELPLG, PRR34-AS1, CDH24, MIR4514, COL14A1, ALOX15P1, ABHD14B, NUDT22, ACADVL, GART, C1orf210, GRHL2, FSHB, FUT3, SPRR1B, KRT4,
PALM2AKAP2, FSCN2, IGFL1, WDR20, FGF16, MAB21L4, PHLDA1, ZIC5, ANKHD1-EIF4EBP3, CADM2, SCUBE2, IRF7, EDA, STIM2, IQGAP2, NPNT, PTGS1, FKBP9P1, BICDL2, NFE2L1, HDDC3, CDH1, TMEM163, PTPRC, LOC100506082,
MIR191, MYLK-AS1, LAMC1, PCDH7, SLN, EBF1, POU6F2-AS1, PPM1H, GRB7, DSCAM, POU5F1, CD79B, MIR142, GPC4
